Factor: lsy-2 (Zinc finger protein lsy-2)
Organism: Caenorhabditis elegans
Source: ChIP-Atlas target genes
Method: ChIP-seq peaks within 5 kb of the transcription start site, averaged over public experiments; at most 1,000 genes are listed

Genes ranked by mean peak score (999):
copb-1 Y25C1A.8 mig-5 dylt-3 cct-1 T05C12.4 serp-1.1 acox-1.6 rps-20 ekl-4 Y105E8A.14 Y105E8A.13 cox-18 cct-8 Y55F3AR.2 top-2 npp-3 T05F1.2 cox-5A rba-1 nra-2 lin-53 ate-1 K07A1.10 K08D10.11
ing-3 cup-14 ndub-8 srgp-1 sec-24.1 pold-2 F12F6.1 spe-45 rps-23 dpm-3 mage-1 F40E3.3 rpl-15 K11H12.8 K11H12.1 wdr-46 ccr-4 atz-1 rps-3A ins-17 ifet-1 ubq-2 frg-1 dbd-14 ZK1010.2
vha-15 rpl-11.2 AH9.1 mcrs-1 atp-1 T26E3.7 orc-2 gmps-1 cyn-4 copz-1 cap-2 mog-4 unc-16 mut-7 eif-2Balpha ZK1098.9 ZK1098.12 syx-5 sel-11 T04F3.5 T04F3.4 F55A11.1 lin-7 Y54G11A.9 Y54G11A.17
elof-1 paic-1 ntl-2.1 B0286.1 wapl-1 htz-1 fbxb-75 chat-1 R08C7.12 brc-1 gcc-2 cbp-1 rpb-3 pas-4 cle-1 C36B1.6 C36B1.14 C36B1.13 pyk-1 mrpl-54 eef-2 clsp-1 F25H5.10 rpl-22 ify-1
C27A2.12 rps-10 tmem-39 D1007.4 nssp-5 nssp-4 D1007.10 unc-32 spe-41 lin-9 K01A11.3 C34C12.8 C34C12.2 C34C12.12 C34C12.1 fbxa-136 ufm-1 tomm-7 tag-307 rpl-35 coq-5 timm-17B.1 tctn-1 rpl-18A cyc-2.1
Y17G9B.5 Y17G9B.4 rfc-4 panl-2 eef-1A.1 F31E3.2 F31E3.12 pno-1 nos-3 Y53C12B.1 set-26 tsr-2 rpl-6 prps-1 nuo-5 lhgd-1 Y45G12B.2 tir-1 rpl-3 acs-19 K08F11.1 rps-17 T08B2.4 T08B2.11 miro-1
rpl-38 lgc-31 B0511.11 Y116A8A.6 Y116A8A.2 Y116A8A.150 thoc-7 rpl-29 B0513.4 spr-5 eif-3.J pqn-59 R119.3 elc-1 Y82E9BR.3 lelo-2 Y82E9BR.14 eif-3.I abtm-1 Y74C10AR.2 ddx-10 tasp-1 rnf-113 hpl-2 dpy-28
K01G5.10 rcor-1 mafr-1 arch-1 B0511.6 rps-19 hsr-9 vms-1 idi-1 grp-1 apc-2 K06H7.7 ncs-6 col-72 clec-126 W09G10.9 ndk-1 F25H2.7 cert-1 xrn-2 rpl-37A bop-1 W03H9.1 cdc-48.1 C06A1.7
C06A1.6 rpn-11 K07D4.2 prp-8 inpp-5K bath-42 R04F11.5 R04F11.3 R04F11.2 tald-1 set-21 rpl-7A ell-1 sgo-1 rsp-6 ntp-1 imp-3 C33H5.13 xpo-2 imb-3 tmem-107 rps-26 mtx-1 dnj-12 sas-6
lact-9 iscu-1 icap-1 Y45F10D.7 rpa-2 kin-35 M04F3.4 rpb-7 Y54E10BR.2 F10E7.9 unc-85 scc-1 rpn-5 F10G7.5 Y71H2AM.6 Y71H2AM.20 tba-1 hrdl-1 drsh-1 cox-5B pwp-1 wee-1.3 Y53C12A.6 Y53C12A.11 pigq-1
pfd-1 F01G4.6 C08F8.2 C16A3.6 C16A3.5 trpp-11 snt-2 rps-29 ivph-3 eel-1 ccdc-12 Y69A2AR.18 Y69A2AR.16 ccnk-1 R11H6.5 R11H6.4 rpl-23A.1 glit-1 dnj-14 dhhc-10 tag-164 kel-3 cdk-5 ant-1.1 abcf-2
T27E9.2 rpl-10a Y71F9AL.9 Y71F9AL.8 Y71F9AL.12 cyp-25A4 rpl-35A mmaa-1 farl-11 stc-1 prpf-4 ekl-1 col-60 F22D6.9 F22D6.8 F22D6.15 laf-1 rps-13 nfx-1 spk-1 rheb-1 baf-1 F54C8.7 B0464.9 rpl-42
rpl-36A nuo-1 nbs-1 C09H10.5 C09H10.4 zip-11 rde-4 cts-1 cox-14 best-18 Y70G10A.4 disl-2 dlgr-1 T24G10.2 snr-6 pie-1 Y49E10.27 Y49E10.16 rpl-19 C09D4.9 C09D4.6 C09D4.4 C09D4.3 rpl-21 gei-8
C14B9.2 C14B9.10 T26A8.4 pdtf-1 nduc-2 sqd-1 lsm-8 Y73B6BL.29 Y20F4.8 Y105C5A.1 wht-3 har-1 glod-4 rpl-7 rab-11.1 col-45 Y48G1C.8 F53G12.9 F53G12.8 spon-1 cutl-5 F10E7.6 F10E7.5 fbxa-139 F28F8.7
nhr-38 dph-3 dcaf-1 ant-1.3 Y39A1A.27 rrp-8 nog-1 ears-2 T07A9.15 uncp-18 orc-4 orc-1 dhs-11 pqn-20 rplp-2.1 etfm-1 ari-1.4 trap-2 ile-2 dyf-11 T04G9.7 T04G9.4 rpl-27 egl-30 C53H9.4
C53H9.3 C53H9.2 rpl-5 col-38 bcs-1 F54C9.7 F54C9.3 snr-3 rsp-5 plpp-1.2 lido-16 T28D9.11 T28D9.1 duxl-1 ZC204.14 ZC204.13 ZC204.12 srlf-29 unc-116 rfp-1 R05D3.8 R05D3.6 sor-1 snx-6 Y59A8B.21
rha-1 ddx-19 T07D4.5 umps-1 spp-1 gldi-8 rps-27A H06I04.6 H06I04.3 cox-6B snpn-1 ivd-1 C02B10.4 vps-8 rpl-34 ppm-1.H C42C1.3 slc-36.4 ZK858.6 H32K16.2 F25H5.7 sec-61.A rps-18 hhat-2 F31E3.6
eif-3.H cps-6 C41D11.3 fkb-6 F31D4.2 prk-1 spcs-3 dpf-6 K12H4.6 K12H4.5 K12H4.3 mals-1 spat-2 mecr-2 Y48A6B.14 iff-2 F54C9.14 rplp-1 phb-1 eif-2alpha rpl-27A mrps-28 Y43F8C.9 Y43F8C.7 Y43F8C.6
immt-1 T14G11.1 wnk-1 C46C2.7 C46C2.5 W04G3.11 W02H3.3 arl-13 tra-3 dld-1 nspg-9 arp-11 cbpl-1 nspc-20 nspc-19 nspc-18 nspc-17 nspc-16 D1025.1 rpn-13 let-767 C56G2.9 trmt-10C.2 C56G2.22 ska-3
rps-12 rcan-1 pst-2 F54E7.9 tag-115 rpl-12 lin-54 cox-11 JC8.7 JC8.4 pef-1 fbxa-55 rps-16 mut-15 hrde-2 fib-1 T01C3.11 nlp-4 exos-3 dhhc-12 che-13 ndub-10 F59C6.18 F59C6.16 F59C6.12
eelo-2 cpr-2 Y32B12B.8 Y32B12B.2 Y32B12B.1 ceh-20 nep-25 lec-5 ZK1248.17 H41C03.3 vgln-1 F26C11.1 C08H9.16 rpsa-1 rbg-3 col-89 VB0393L.2 B0393.8 F17C8.6 vps-25 uba-2 toe-4 ilys-4 ulp-4 ire-1
tftc-5 tbb-2 snpc-3.4 idpp-2 hsp-60 Y22D7AL.9 Y22D7AL.10 spp-16 sec-61.G F32D8.7 F32D8.5 F32D8.4 F32D8.14 F32D8.13 F32D8.12 akir-1 dph-6 gclm-1 rpb-10 moag-4 ttc-5 Y20F4.4 fbxc-23 csp-1 csc-1
clec-146 Y39B6A.43 Y39B6A.42 gtr-1 F25E2.2 ints-4 cox-4 W09C5.12 R08E3.3 kola-2 rpn-6.1 let-711 F57B9.1 set-16 drr-2 acbp-5 T12D8.10 rpl-13A mrpl-35 M01F1.4 lias-1 F22H10.3 F22H10.2 gpap-1 scpr-1
M01F1.8 F58D12.3 rsp-8 maa-1 C18D11.3 fbxl-2 cct-3 F54A3.6 Y41G9A.17 xol-1 hsp-90 gasr-8 C47E8.4 C47E8.11 trap-3 sec-61.B eri-5 Y38F2AR.3 poml-2 tag-340 nhl-2 kbp-2 suco-1 rpn-8 mrps-6
egg-5 R12E2.11 smo-1 K12C11.7 K12C11.6 K12C11.3 K12C11.1 tbcc-1 rps-9 lsm-1 W10C6.2 F40F8.3 F40F8.12 F40F8.1 F56C9.10 sys-1 F55G7.5 F55G7.3 ins-13 hlh-27 acdh-2 C17C3.24 mom-1 lev-9 cest-16
fust-1 T07F8.1 C27H5.2 eif-3.C T23D8.3 drap-1 cal-7 aqp-4 aagr-3 ZK899.6 ZK899.5 F20B6.9 rnp-1 ogdh-2 dpy-30 ZK863.8 ZK836.3 nspc-15 nspc-14 F19H6.6 F19H6.5 srdf-2.1 ife-3 B0348.10 F07E5.5
F07E5.13 spat-1 pot-2 btb-20 F57C2.5 F57C2.4 pugs-9 W08E12.7 W08E12.6 lin-52 ZK632.9 ZK632.12 ZK632.11 ZK632.10 Y39A3CL.4 Y39A3CL.3 ntl-3 mif-1 nlp-40 malt-1 ceh-38 rbc-2 ceh-44 ndua-8 Y54F10AM.15
sco-1 gtf-2F1 C01F1.6 rml-4 cysl-4 clec-206 F59A7.7 hrpf-1 gpc-2 fnci-1 calu-2 F08B6.1 mrps-18A iglr-2 ZC262.4 ZC262.2 czw-1 mcm-3AP F20D12.12 T27A8.7 T27A8.2 ttc-7 hlh-33 ddp-1 rpl-14
ikb-1 nssp-7 tufm-1 pipp-4P Y71H2AM.1 rpl-17 aps-3 Y48G8AL.7 znf-236 ntl-11 fdx-2 Y73F8A.26 nduf-9 Y53G8AL.4 Y53G8AL.3 pas-6 klc-2 CD4.11 ZK643.6 ZK643.5 ZK643.2 rps-28 Y41D4B.4 fbxb-58 ZK380.2
uaf-1 rab-18 par-2 kbp-4 prp-31 pfkb-1.1 mat-1 Y110A7A.7 tut-1 grld-1 cox-6C rps-7 ZC434.4 ZC434.10 Y106G6G.1 lsy-2 col-164 hecd-1 col-113 C34D4.4 C34D4.3 twk-30 rps-15 F36A2.9 F36A2.7
trd-1 tbp-1 hmg-4 T20B12.7 T20B12.3 glb-27 ufbp-1 rpn-3 mrpl-32 hsp-110 ubql-1 pdi-3 hsp-3 C45B2.8 C15H9.5 cnk-1 inpp-4B tram-1 qns-1 nas-12 C24F3.2 let-716 znf-622 nas-6 kap-1
gsp-2 wwp-1 psf-3 icd-2 dbd-1 mdt-19 apb-1 vps-39 ins-10 tomm-20 snb-2 F23H12.3 hat-1 chl-1 M03C11.3 ears-1 ZC434.3 vig-1 dnsn-1 C24H12.4 wve-1 R06C1.4 gpx-4 egrh-3 Y94H6A.3
puf-9 dct-11 atat-2 lam-1 W03F8.6 W03F8.4 mtrf-1L yop-1 snr-7 Y71F9B.6 Y71F9B.2 rpl-10L ints-11 F10B5.2 wip-1 mdt-11 larp-1 R144.3 R144.13 ins-39 Y105C5A.13 Y105C5A.1272 Y105C5A.1268 Y105C5A.12 nhx-2
moa-2 cdk-11.1 B0495.5 tba-2 prx-11 pbs-2 gale-1 fbxa-140 eif-6 C47B2.2 wrt-5 pcn-1 Y73B3A.20 Y73B3A.1 ztf-17 T01H3.3 natb-1 Y97E10AL.1 Y106G6G.4 Y106G6G.2 tbc-20 eif-3.B Y54E2A.10 tag-353 cup-2
pph-6 T06E8.8 gld-3 T07F8.4 F10E7.11 fubl-3 C36E6.8 dnj-9 nssp-16 abhd-12 F26D11.1 T11G6.5 F36A2.10 cmtr-1 scc-3 papl-1 abcf-1 F18E2.15 xpd-1 nstp-10 his-41 his-37 his-35 ehbp-1 C50F4.6
nrde-2 atad-3 F54B3.1 tsn-1 F10G7.9 phip-1 cat-2 mdf-1 col-94 col-93 col-92 uba-5 syf-1 clec-53 T03F1.12 C50F2.2 pdhb-1 dyf-3 T24A6.1 C04C3.4 C04C3.14 rbm-5 rsl-24D1 npp-14 cel-1
prx-1 mgrn-1 gphr-2 imp-2 enpl-1 clc-9 tag-151 prdx-2 algn-2 agt-2 F09E5.3 F09E5.12 C03D6.1 rpia-1 B0280.9 B0280.2 mek-5 C37A2.8 ubc-8 Y94H6A.5 tmed-10 str-141 F47G9.6 ztf-7 lipl-2
F46B6.6 mbd-2 ari-1.3 ari-1.2 ari-1.1 ulp-1 prp-19 emb-1 cid-1 T10F2.2 K10D2.5 tlf-1 cdk-8 snx-3 rad-54.L prmt-7 2L52.1 swsn-3 Y50D4B.2 rpl-30 pab-1 madf-10 Y54G2A.19 Y54G2A.18 pqn-51
exc-14 cwp-4 K11D12.14 K11D12.12 pdhk-2 nssp-33 mrck-1 F31F7.2 bpl-1 F13H8.8 F13H8.2 tmed-3 syp-6 mei-2 ipgm-1 bag-1 cdc-6 acin-1 Y47D9A.4 F10E9.7 F10E9.5 F10E9.4 F10E9.3 C43E11.9 smc-4
F35G12.7 F35G12.5 Y87G2A.18 Y87G2A.1 Y65B4BL.1 smut-1 cwf-19L1 crt-1 atf-8 Y38A10A.7 Y38A10A.11 fbxa-125 Y54G2A.36 ssna-1 spl-1 rps-24 mcm-4 Y39G10AR.32 T07A9.14 zig-7 rpl-41.2 rpl-41.1 gnrr-1 M04F3.5
